Organism: Homo sapiens
Source: GeneSigDB
Tissue: Stem Cell
Study organism: Human
Platform: affy_U133A
Source paper: PMID 20145155, Table21

Genes (28):
GABRA5, GRIA4, S100A14, EGFR, IDH3A, NQO2, GFRA2, TCEA1, TERF1, CCT8, EIF2AK1, HSP90AA1, SDHB, EIF4H, HSP90B1, DKC1, IFT25, EIF1, ATP5F1E, HSPD1, TGFB2, TSEN34, CHRNG, NDUFA7, HSPE1,
TP63, SNORD14E, HTR4

Signature: StemCell_Lottaz10_28genes
Table 2. Selection of differentially regulated genes between fNSC (fetal neural stem cell) lines and type I GBM (Glioblastoma multiforme) CSC (cancer stem cell) lines
